Transcription factor: SALL1 (spalt like transcription factor 1)
Species: Homo sapiens
Database: ChEA3 tissue library, fibroblast
Content: genes co-expressed with the factor in samples of this tissue

Co-expressed genes (300):
MTCO1P27, PATE3, HMGB1P19, AC004920.2, CYP4A22, RP11-640N20.1, TAS2R13, CTAGE8, HHIPL2, OTULIN, AC011290.5, RPL12P20, PLCH1, UNC5D, RP11-158L12.2, RP3-520B18.1, FXYD6, VANGL2, RP11-815I9.5, RP11-332O19.2, MEX3A, NPY5R, WSCD1, PTPRD, SEMA5B,
NECTIN1, HYAL3, AC011295.1, PRDM10, NOC3L, SOX21, NDUFA5P11, VRTN, SOX2, PROM1, CELSR2, SALL2, SRIP2, LRRC74BNL, ADGRL3, RP11-193H5.7, GALNT17, PIPOX, FREM2, B4GALNT3, AIF1L, UTP20, DPYSL3, SPRY4, CACNA2D2,
SNRPGP9, SLC2A3, RP11-834C11.7, RP11-1023L17.1, ZNF33A, RCOR2, DNAI7, CH17-39B16.1, NKAIN1, AF013593.1, FGFR2, OTX2, RESF1, SORL1, NES, NALF2, SYT6, LRRN1, FGFR3, PTPRZ1, RNF44, LRIG1, KANSL2, MCHR1, HIGD1AP1,
EDNRB, CRABP1, PROKR1, IGSF3, MBTD1, RGS8, ST6GAL1, CBX2, CHD7, ZNF286B, EXTL3, CNTNAP2, DENND1C, LIN28B, DDR1, SOX13, GRIK3, MTCO2P27, CHL1, CLDN6, ZIC2, SLC25A29, RBPMS2, ZIC3, HIP1,
RBP1, SALL4, IGDCC3, NXPH1, F11R, CRB2, EPCAM, AFDN, FGFR4, BCL9, IGF2BP1, CAMSAP1, JARID2, SBK1, LY6G5B, POU3F2, ESRP1, SPPL3, KRT18P31, ZNF423, KB-1205A7.1, EPHX3, LRP8, HSD11B2, GABRB3,
ADGRA3, IGLON5, GRIK5, CTNND2, CRIPTO, MARCKSL1, COL26A1, RP11-1415C14.3, TRDC, MMP15, CUX2, GPC4, PODXL, TEAD2, HCN4, NPL, TRIM24, TUBB2B, FBN3, TDRP, CYP2S1, GLRXP1, USP15, ZNF532, GDPD2,
CACHD1, CRACD, PHF21B, MAL2, MYCN, PLPPR3, INPP5F, RAB25, FABP7, CAMSAP3, UGT3A2, SSBP3, SEMA4D, RASL11B, SLC7A3, PCDH1, KCNK5, KDF1, AC021876.4, ZBTB39, LAMA1, C13orf42, PHC1, SPINT1, ALPK3,
ALPL, FGFBP3, ARID3B, CCDC88C, ITLN2, SEMA6A, SYNPR, PRSS8, WFDC2, PHC1P1, LINGO1, ETV4, ZDHHC22, GPR19, ENTREP2, PRSS45P, ADD2, TTC9, CGN, LIN28A, COBL, LIPG, KCNQ2, CCDC177, RP11-1060J15.5,
WNK2, SEMA4C, OBSCN, IQGAP2, PIK3R5, DUSP16, LSR, CAMKV, EPHA1, GPRC5B, RASSF4, NEURL1, SPTBN2, CTSV, EP300, TRIM71, TOX3, HTR7, TMEFF1, COL9A3, CELSR3, NR6A1, GLDC, RCC2, N4BP3,
IGSF9B, FNBP1L, RP11-1085N6.1, RHBDL3, STX3, CECR2, IGF2BP3, MAP7, USP44, KLHL23, RP11-458F8.1, FHDC1, SLC6A6, CGNL1, ADCY2, PDE9A, RP11-232D9.1, JPH1, AP000347.4, BMP7, ADAMTS19, CACNA1B, HIC2, SINHCAF, CHST4,
ZFP42, MAPK4, FZD5, CXADR, GDF3, GLT1D1, LRRC37A12P, KDR, KDM1A, CACNG5, LAPTM4B, MYO3A, CLEC18B, SYT2, TUNAR, ARHGEF16, YBX2, POPDC1, TMC6, ENTREP1, ZMYM3, GRID2, NLGN4X, PLEKHG4B, HNRNPA1,
CALB1, PRDM14, CDH1, TYRO3, SLC1A3, ENTPD2, EMX1, LCK, CLDN7, NOTCH1, IL17RD, DLG3, CD24, ATP11A, SEPHS1, COL4A6, PRR36, SHISAL2B, SMARCD1, SFRP5, PBX2, SACM1L, LARGE2, SMARCC1, DSG2
